# Transit-amplifying progenitor(TAP) cell, Brain, Glioblastoma

Organism: Mus musculus
Source: CellMarker 2.0
Tissue: Brain
Condition: Glioblastoma

Marker genes (3):
- Ascl1 (achaete-scute family bHLH transcription factor 1): experiment (PMID 32699356)
- Ezh2 (enhancer of zeste 2 polycomb repressive complex 2 subunit): experiment (PMID 32699356)
- Fabp7 (fatty acid binding protein 7, brain): experiment (PMID 32699356)

Papers: Murine models of IDH-wild-type glioblastoma exhibit spatial segregation of tumor initiation and manifestation during evolution. Nature communications 2020 (PMID 32699356)
